# ZNF74 (zinc finger protein 74)

Organism: Homo sapiens
Source: ChEA3, Enrichr query co-occurrence library
Content: the 300 genes that most often appear with the factor in gene lists submitted for enrichment analysis

Co-occurring genes (297):
NCOA3 GNB1L LRIG1 SOX4 PATZ1 FEM1C HHAT MEX3A PXDN HOOK2 CRKL EGR1 JARID2 TRAF3 KLHL22 NFIC SBK1 ITM2C AURKB THAP7 ZDHHC8 PKN1 SRCAP MARCKSL1 CHD6
MED15 DGCR2 GDF15 FGFR1 BCL7A MAPK1 DNMT3A SNAP29 TP53 ITPKB VAV3 POLR1B BHLHE40 POLR1G UBTF BCL11B THRA FANCA RNF44 CDT1 NUP210 TNPO2 KCNH4 EXOSC2 SOX12
GNPDA1 YPEL1 SALL2 ESS2 FZD9 RTN4R MYC PLXND1 FBXL19 MRPS7 TRMT2A ZNF703 TYRO3 RANGAP1 PDPK1 CHEK2 CTBP2 CELSR1 HIC2 SMAD7 MELTF BDH1 SMIM29 PPARGC1B SH3PXD2A
LCOR DDR2 MAZ LDLR MNT MAP3K9 LZTR1 SLC25A1 NFYA E2F1 PIGU TET1 RTL10 THBS1 BCL9 MAP3K3 CBX2 ZNF264 REPIN1 NPPC DBN1 ZNF609 PTP4A3 SEPHS1 ZFHX3
DGCR8 PI4KA DNPEP ZBTB20 DDX11 NREP FAM117B ACVR2B KAT6B SYNGR1 VEGFA ARID3A PSMA7 E2F3 RBFOX2 COMT PTBP1 HIRA NCOR2 PLCG1 ZFP64 NFIB TCF7L1 RUNX1 MEN1
TXNIP TMEM120B KLF12 CDKN1A SLC7A5 YDJC PMAIP1 UBN2 CDC25A MKNK2 BACE2 EZH2 SLC1A5 VCAN YWHAZ ARVCF MXI1 GLI2 VANGL1 CCNF RCC2 FOXO3 NTN1 ABCB1 ZSCAN2
NFIX ESR1 SOCS2 ESYT2 TTC9 NEURL1 HOOK1 TTYH3 RNF144A ALDH5A1 CDC45 ZNF48 E2F2 PLAGL2 PRKCSH RPRD2 RAB11FIP4 ZBED4 RANBP1 ZNF696 DGCR6L AGAP1 PTPRF ZNF3 ZC3H4
ITPRIPL2 SATB1 TCF7L2 ZNF84 ZNF772 GARRE1 EPRS1 ZMYND8 FBXO41 ULK1 SESN2 AUTS2 SMARCA4 DDIT4 KAT7 ADCY9 ZCCHC3 EPHA4 TRIB3 DLEC1 CELSR3 FOS ZFP36L2 TGFB2 SREBF1
PGAP3 TUBB2A ABCC5 MYBL2 GPR161 CDK6 AAK1 IGF1R CSNK1E ZNF618 RIPOR2 ZNF512B LPAR1 CASZ1 STMN1 IFFO2 SORBS2 IRF2BP2 MAX ZNF445 NBEA RAP2B CHD7 HIP1 IFT38
NDST1 TP53BP1 PUS1 AKT1 PRNP AGO1 FASN IGF2BP2 WDR33 TFAP2A ZNF71 STMN3 PLPPR3 RARA CPNE1 TTPAL KIF1B CCND2 STOX2 GDF11 ACACA JUN ATP11A MDM2 RNASE12
ZNF500 PBX1 MDM4 GATAD2A SHMT2 TBX1 BBC3 BTG2 DNMT3B MRTFA SLC9A1 FSCN1 EFNB2 ZBTB39 FADS1 CBX5 DDX17 LPP RAB40C DUSP5 TBC1D16 MVB12B BRD3 CEBPB BCL11A
NFE2L1 FBXO45 UFD1 ZNF184 ZNF785 CSRNP3 MCM7 ILF3 HMGA2 CDK5R1 SLC22A5 MCAT KLF7 PIK3C2B ZNF467 ARRB1 MKI67 TFDP2 PRIM1 TNRC6C PIP4K2B NPAS3
